receptor decoy activity
Gallus gallus, Gene Ontology annotations

Binding and sequestering a specific receptor ligand to prevent it from binding to its regular receptor.

Identifier: GO:0140319
Synonyms: decoy receptor
Parent terms: is a molecular sequestering activity
Aspect: molecular function
Evidence codes: IEA electronic annotation

Genes annotated directly (3):
- GPR182 (G protein-coupled receptor 182): enables, IEA
- TNFRSF6B (TNF receptor superfamily member 6b): enables, IEA
- NPR3 (natriuretic peptide receptor 3): enables, IEA
